# positive regulation of DNA-templated transcription

Organism: Canis lupus familiaris
Source: Gene Ontology annotations
Aspect: biological process
Further genes annotated only to more specific terms: 675
Evidence codes: IBA biological aspect of ancestor; IEA electronic annotation; ISS sequence or structural similarity

Any process that activates or increases the frequency, rate or extent of cellular DNA-templated transcription.

Genes annotated directly (1):
- HMGA1 (high mobility group AT-hook 1): involved in, ISS; IEA

Genes annotated directly: involved in, IEA (383):
A0A8I3NBW8, A0A8I3NJR5, A0A8I3PXD3, A0A8I3Q0G1, A0A8I3RPQ2, A0A8I3RZF2, A0A8I3S383, A0A8I3S8T3, AATF, ACTN2, ACTR5, ACTR8, ACVR1, AGT, AHR, AIRE, ALX1, ANKRD1, APBB1, APOE, ARHGEF11, ARID5B, ATAD2, ATF4, ATF5,
ATMIN, ATN1, ATOH8, BCL10, BCL3, BIRC2, BLM, BMAL1, BMAL2, BMP10, BMP4, BRPF1, CALCOCO1, CAMK4, CBFB, CCAR1, CCDC124, CDH1, CDK5RAP2, CHD8, CHEK2, CHURC1, CLOCK, CNBP, CNOT6,
CNOT9, COL1A1, CRAMP1, CREB3L2, CREBBP, CTBP1, CTBP2, CTCF, CTCFL, DAXX, DAZAP2, DDIT3, DLX5, DNAJC2, DTX3L, E2F1, E2F5, EBF3, EGF, EGR1, ELF1, ELF2, ELF4, ELK1, ENY2,
EOMES, EP300, ERBB4, ESR1, ESR2, ETV1, ETV4, ETV5, F2R, FEZF2, FGF10, FGF23, FOS, FOXA2, FOXC2, FOXE1, FOXF1, FOXH1, FOXI1, FOXJ1, FOXK1, FOXK2, FOXM1, FOXO1, FOXO3,
FOXP3, FUBP3, FZD1, FZD2, FZD4, GATA1, GATA3, GATA5, GATA6, GDF2, GDF7, GLIS2, GPBP1, GPBP1L1, GREM1, GTF2H1, HAS3, HCFC1, HCFC2, HDAC1, HDAC4, HES5, HHEX, HIF1A, HINFP,
HMBOX1, HMGB2, HNF1A, HNF1B, HNF4A, HNF4G, HOXC13, HSF5, ID2, IL1B, IL6, ILF3, ILK, INHBA, INO80, INO80B, INO80C, INO80D, INPP5K, IRF1, IRF3, IRF6, JMJD6, JMY, JUN,
KARS1, KAT2A, KAT5, KAT6A, KAT6B, KAT8, KCNH2, KDM5A, KDM7A, KDM8, KLF1, KLF15, KLF2, KLF4, KLF7, KMT2E, LEF1, LHX1, LHX2, LHX3, LHX5, LOC100688271, LRP5, LRP6, MAD2L2,
MAFB, MAK, MAML1, MAP2K1, MAP2K2, MAP2K7, MAP3K5, MAPRE3, MAZ, MCIDAS, MED1, MED14, MED16, MED17, MED20, MED21, MED27, MED6, MEF2A, MEF2B, MEF2C, MEF2D, MESP1, MGA, MITF,
MLLT1, MLLT3, MLXIPL, MMS19, MRPL12, MSANTD1, MSL1, MSL2, MSL3, MSTN, MT-III, MTA1, MTA2, MYCBP, MYCN, MYOCD, MYRF, NAA15, NCOA4, NEUROG3, NFE2L2, NFIA, NFIB, NFIC, NFIX,
NFRKB, NIBAN2, NIF3L1, NKX3-1, NOS1, NOTCH1, NPAS2, NPAT, NR1D1, NR1D2, NR1H2, NR3C1, NR4A3, NR5A2, NSD3, NUP62, NUP85, NUP98, NUPR1, PBXIP1, PCBD2, PDLIM1, PHB1, PHF2, PHF8,
PHIP, PIM2, PITHD1, POU2AF2, POU3F1, POU3F3, PRDM10, PRDM16, PRKAA1, PRKCB, PSEN1, PSMC3IP, PSRC1, PTF1A, PUS1, PYGO1, PYGO2, QRICH1, RAI1, RAP2C, RARA, RBM23, RELA, RERE, RFX6,
RFX7, RNF10, RNF14, RNF20, RRP1, RUNX1, RUNX2, RUNX3, RUVBL1, RUVBL2, RWDD1, RXRB, RYBP, SALL1, SERTAD1, SFRP1, SKAP1, SLC30A9, SMAD4, SMARCD3, SMO, SNAI1, SOST, SOX10, SOX11,
SOX4, SOX8, SP3, SPIN1, SRA1, STAT3, SUPT3H, SUPT7L, TACC1, TADA1, TADA2A, TADA2B, TADA3, TAF5L, TAF6L, TAF9, TBL1XR1, TBR1, TBX1, TBX10, TBX15, TBX18, TBX19, TBX2, TBX20,
TBX21, TBX3, TBX4, TBX5, TBX6, TBXT, TCF12, TCF3, TCF4, TEAD2, TFAP4, TFE3, TFEB, TFPT, TGFB1, TGFB3, THRAP3, TLE3, TNF, TP63, TRIM14, TRIM16, TRIM21, TRIM22, TRIM24,
TRIM25, TRIM27, TRIM28, TRIM32, TRIM38, TRIM44, TRIM62, TSC22D1, UBE3A, VEZF1, WNT1, WNT11, WNT5A, WT1, WWC1, XPC, XRCC6, YAF2, YAP1, YY1, ZBTB16, ZBTB17, ZBTB48, ZBTB49, ZFHX3,
ZFPM2, ZNF281, ZNF341, ZNF410, ZNF516, ZNF541, ZNF711, ZXDC

Genes annotated directly: involved in, IBA; IEA (36):
ING1, TRIP4, TP53INP2, LBH, IL4, ZNF318, ING2, ILF2, MYRFL, INO80E, SMARCC1, BICRAL, ATXN7L3, KMT2B, GPATCH3, USP16, ZFP90, EDRF1, KMT2A, SERTAD3, BICRA, CITED2, RNF130, SFR1, ANKRD49,
AFAP1L2, CITED1, RNF6, CXXC1, ARID1B, MED30, WBP2, WBP2NL, ARID1A, TP53INP1, MLLT11

Genes annotated directly: involved in, IEA; ISS (6):
BMP7, ZP3, BRCA1, TFAP2B, CTNNB1, GATA4

Genes annotated directly: involved in, IBA (4):
- DYRK1A (dual specificity tyrosine phosphorylation regulated kinase 1A)
- SETD7 (SET domain containing 7, histone lysine methyltransferase)
- CITED4 (Cbp/p300 interacting transactivator with ED-rich tail 4)
- SMARCC2 (SWI/SNF related, matrix associated, actin dependent regulator of chromatin subfamily c member 2)

Genes annotated directly: involved in, ISS (10):
- MYC (MYC proto-oncogene, bHLH transcription factor)
- NFKB1 (nuclear factor kappa B subunit 1)
- NKX2-1 (NK2 homeobox 1)
- NME2 (non-metastatic cells 2, protein (NM23B) expressed in)
- PAX8 (paired box 8)
- PDGFB (platelet derived growth factor subunit B)
- PPARA (peroxisome proliferator activated receptor alpha)
- PPARD (peroxisome proliferator activated receptor delta)
- PPARG (peroxisome proliferator activated receptor gamma)
- SETD3 (SET domain containing 3, actin N3(tau)-histidine methyltransferase)

Complexes and other annotated entities (2):
- familiaris (dog) lncRNA (ENSCAFG00000058620.1): involved in, IEA
- familiaris (dog) lncRNA (ENSCAFG00845021757.1): involved in, IEA

Identifier: GO:0045893
Synonyms: positive regulation of cellular transcription, DNA-dependent; positive regulation of transcription, DNA-dependent; positive regulation of transcription, DNA-templated; up regulation of transcription, DNA-dependent; up-regulation of transcription, DNA-dependent; upregulation of transcription, DNA-dependent
Parent terms: is a regulation of DNA-templated transcription; is a positive regulation of RNA biosynthetic process
Regulates: positively regulates DNA-templated transcription
Child terms with annotated genes: positive regulation of DNA-templated transcription, elongation (28); positive regulation of transcription by RNA polymerase I (17); positive regulation of transcription by RNA polymerase II (806); positive regulation of transcription by RNA polymerase III (12); carbon catabolite activation of transcription (3); positive regulation of termination of DNA-templated transcription (7); positive regulation of miRNA transcription (31); positive regulation of mitochondrial transcription (3); positive regulation of DNA-templated transcription initiation (35)
